SMARCC2
Homo sapiens, Harmonizome dataset ENCODE Transcription Factor Targets

SWI/SNF related, matrix associated, actin dependent regulator of chromatin, subfamily c, member 2. The protein encoded by this gene is a member of the SWI/SNF family of proteins, whose members display helicase and ATPase activities and which are thought to regulate transcription of certain genes by altering the chromatin structure around those genes. The encoded protein is part of the large ATP-dependent chromatin remodeling complex SNF/SWI and contains a predicted leucine zipper motif typical of many transcription factors. Alternatively spliced transcript variants encoding different isoforms have been found for this gene. [provided by RefSeq, Jul 2008] (NCBI Entrez Gene Database, 6601)

Link: http://www.ncbi.nlm.nih.gov/gene/6601
Set type: transcription factor
Association: target gene-transcription factor associations by binding of transcription factor near transcription start site of gene
Measurement: transcription factor DNA-binding by ChIP-seq

Genes (738):
AAGAB, ABCB8, ACAD9, ACBD6, ACSS2, ACTA2, ACTR1A, ACTR3C, ADAMTS1, ADM, AFG1L, AGAP11, AGBL5, AHCTF1, AHNAK, AHSA1, AIP, AKIRIN2, AKT1S1, ALDH3A2, ALDH3B1, ALDH4A1, ALG14, ALKBH8, AMACR,
AMOTL2, ANAPC13, ANG, ANKMY2, ANKRD12, ANKRD13A, ANKRD13C, ANKRD13C-DT, ANKRD30BL, ANKRD33B, ANKRD42, ANLN, ANXA2R, AP2A1, AP4B1, AP5Z1, APEX1, APLF, APP, ARAF, ARHGAP1, ARHGAP5, ARHGAP5-AS1, ARID4A, ARL1,
ARL15, ARPC1A, ARSK, ARV1, ASF1B, ASH1L, ATAD1, ATF7, ATG101, ATG13, ATG16L2, ATG3, ATP5MC2, ATP5PB, ATP5PO, ATP6V0B, ATP6V0D1, ATP6V1D, ATP6V1G1, ATP8A1, ATPSCKMT, AUP1, BANP, BASP1, BASP1-AS1,
BAX, BCAS3, BCCIP, BCL6, BCL9L, BDNF-AS, BLOC1S1, BLOC1S1-RDH5, BOD1, BOLA1, BRIX1, BRPF1, BTRC, BUB3, BZW2, C11orf58, C19orf44, C1GALT1, C21orf91, C5orf22, C8orf44, C8orf44-SGK3, CA11, CALCOCO1, CALM3,
CALR3, CASP7, CCDC163, CCDC186, CCDC191, CCDC47, CCDC90B, CCNT1, CCT5, CD109, CD164, CD44, CD63, CDA, CDC40, CDC42SE1, CDCA3, CDCA7L, CDIPT, CDK4, CDK5, CDK7, CDON, CEBPB, CENPN,
CEP162, CEP170, CEP290, CEP63, CEP97, CERT1, CFD, CFL1P1, CHCHD3, CHCHD4, CHD1L, CHMP4B, CIAO2A, CLCF1, CLCN6, CLCN7, CLPB, CLTC, CMBL, CMC2, CNOT4, CNPY2, CNST, COA1, COL12A1,
COMMD6, COMMD9, COX14, COXFA4, CPEB3, CPLANE1, CPNE2, CPNE8, CPSF2, CREB3L2, CRY1, CRY2, CSAD, CTU1, CUTA, CWC27, CYB561D2, CYCS, DAAM1, DAB2, DBF4, DCAF6, DCAKD, DCLRE1A, DCLRE1B,
DCPH1, DDIAS, DDX23, DDX42, DDX54, DERL1, DFFA, DGAT2, DLST, DNAAF3, DNAJB9, DNAJC17, DNAJC21, DNAJC7, DNASE1L3, DNASE2, DNMT1, DOCK4, DPH3, DPM1, DPP9, DPYD, DRAM1, DRC9, DROSHA,
DUSP16, DYNC1I2, EED, EEF1AKMT3, EIF2A, EIF2S1, EIF3B, EIF4G2, ELOC, ELP4, EML6, EMSY, ENY2, EPB41L4A-AS1, EPDR1, ERP44, ESPL1, ESRRA, ESYT1, EWSR1, EXT1, EXTL2, FADD, FAF2, FAHD1,
FAM156A, FAM222A, FAM53C, FAS, FASTKD3, FBXO15, FBXO3, FBXO33, FBXO48, FEM1A, FEN1, FERRY3, FIRRM, FIS1, FLCN, FMC1, FOSL2, FRAT2, FTO, FYCO1, G3BP1, G6PC3, GABARAPL1, GALNS, GARS1,
GBA1LP, GCH1, GDAP2, GET4, GIPC1, GLOD4, GMPR2, GNAI1, GNB2, GNS, GOT1, GPAT3, GPATCH2, GPBP1L1, GPR108, GPT2, GSG1, GSK3A, GTF2H1, GYPC, HAGH, HARBI1, HAUS8, HDAC2, HEXA,
HEXA-AS1, HIKESHI, HIPK3, HMBOX1, HNRNPUL2, HNRNPUL2-BSCL2, HOXA5, HOXB7, HOXC11, HOXC13, HPD, HPS5, HSPA13, HSPH1, HTR3A, HTRA2, HYAL2, ICE1, IFRD2, IFT80, IFTAP, IGFBP6, IGSF8, IL6R, ILF3,
IMMP1L, INTS9, INVS, IQCH, IRAK4, ISG20, ISOC2, ITGB8, IVNS1ABP, IZUMO1, JMY, JTB, JUP, KAT5, KBTBD6, KCTD21, KHDC1, KIFBP, KLHL12, KLHL35, KLHL7, KLLN, KNL1, KRT7, KRT80,
LAMB3, LAMP1, LAMTOR1, LAMTOR2, LARS1, LCORL, LETMD1, LIN7C, LINC00111, LINC00324, LINC02716, LINC03033, LMBR1L, LMBRD2, LMLN, LMNA, LOC100128164, LOC100130987, LOC100132356, LOC100133315, LOC100287944, LOC100506023, LOC100506713, LOC100507373, LOC143666,
LOC153684, LOC284648, LOC440600, LOC643770, LOC644961, LOC647323, LOC648987, LPXN, LRIG2, LRP1B, LRPPRC, LRRC41, LRRC58, LRRC61, LSR, LTA4H, LTAP1, LUC7L2, LYSMD1, M6PR, MADD, MAOA, MAP3K12, MAP7D1, MARCHF5,
MATCAP2, MAU2, MAX, MCOLN1, MDH1, MEIS1, MELTF, MET, METTL1, METTL18, MFSD1, MGC16275, MGRN1, MGST3, MICAL2, MINDY1, MIR2110, MIR4492, MIR4521, MIR4738, MIR4781, MIR611, MIR663A, MIR663B, MIR7-3,
MIR7-3HG, MITF, MLLT11, MMACHC, MOCS3, MPC2, MPI, MRM3, MROH8, MRPL36, MRPL46, MRPS11, MRPS30, MST1P2, MTERF3, MTHFR, MTMR12, MTR, MTRR, MYL12A, MYO10, MYO9B, NAGK, NAGPA, NCBP2,
NCEH1, NDC1, NDUFB1, NDUFS6, NDUFS7, NEDD8, NEDD8-MDP1, NEK2, NEK6, NENF, NFE2, NFKB2, NHLRC2, NIPBL, NKIRAS2, NMT1, NNT, NOCT, NPAS4, NPL, NPR3, NPRL2, NPTN, NR1D1, NR6A1,
NRDC, NUDCD1, NUP42, OAS3, ODR4, OGA, OPN3, ORMDL2, OSGEP, OSMR, OSR2, OTULIN, OXCT1, OXNAD1, PAFAH2, PANK4, PARP6, PAXIP1, PCF11, PDE12, PEMT, PER3, PEX16, PFDN4, PGM2L1,
PHF12, PHF14, PHRF1, PHTF1, PIK3R3, PIP4P1, PKNOX1, PLD1, PLEKHH1, PMVK, PNN, POLD4, POLG, POLK, POLR1A, PPM1D, PPM1L, PPP1R12B, PPP2R5B, PPRC1, PRCC, PRCP, PRDM10, PRDM10-DT, PRDX6,
PRECSIT, PRKAB2, PRKCI, PRMT1, PRPF19, PRRC2C, PRRT1, PRUNE1, PSMA3-AS1, PSMB4, PSMC3, PSMD9, PTCD3, PTDSS1, PTDSS2, PTEN, PTGS2, PTP4A1, PTPN14, PTPRU, PUS7L, PYM1, QTRT2, RAB11FIP3, RAB29,
RAB30, RAB6A, RAD1, RAD51AP1, RAD9A, RALBP1, RANBP10, RAP2B, RBBP6, RBM15, RCC2, RHBDD3, RHEBL1, RIC8B, RITA1, RMND1, RNASE4, RNASEK, RNASEK-C17orf49, RNF121, RNF13, RNF149, RNF220, RNFT2, RO60,
RP2, RPAP3, RPGRIP1L, RPIA, RPL18A, RPL19, RPL22, RPN2, RPS13, RPS6KA3, RPS6KA4, RRAGB, RTEL1, RTEL1-TNFRSF6B, RWDD1, S100A12, S100A14, SAAL1, SACK1A, SACK1B, SACM1L, SARNP, SCARNA16, SCNM1, SDCCAG8,
SDHC, SEC14L1, SEC62, SEL1L, SERP1, SETMAR, SFSWAP, SKAP2, SKIC3, SKP2, SLC19A2, SLC1A3, SLC22A15, SLC25A24, SLC25A40, SLC25A45, SLC30A1, SLC30A7, SLC33A1, SLC35A5, SLC35G1, SLC38A1, SLC38A2, SLC38A7, SLC38A9,
SLC39A13, SLC4A2, SLC60A2, SLC8B1, SMARCAL1, SMC3, SMC4, SMCR8, SMIM13, SNHG20, SNORA13, SNX13, SPATA17, SPNS1, SPRING1, SREK1IP1, SSTR1, ST3GAL2, ST6GALNAC4, STK40, STX3, SUFU, SUGP1, SYNGR4, SYVN1,
TAF12, TAF15, TAF6L, TARBP2, TARS1, TBC1D17, TBC1D4, TBX3, TBX6, TCEANC2, TCP11L2, TFB2M, TGFBR2, THAP5, THRAP3, TIMM10, TIMM21, TIMM22, TM4SF19, TM4SF19-DYNLT2B, TMED7, TMED7-TICAM2, TMEM105, TMEM106B, TMEM11,
TMEM143, TMEM222, TMEM258, TMEM43, TMEM59, TMEM69, TMTC1, TMTC3, TOP3A, TOR1AIP1, TP53, TPBG, TPGS1, TPP1, TPR, TRAPPC2L, TRAPPC6B, TRIM44, TRPM7, TSKU, TSNAXIP1, TTC13, TTC32, TTC33, TTC9C,
TTYH2, TUFT1, TUT1, UBA1, UBAP2L, UBE2B, UBE2Q1, UBQLN4, UBXN1, UCHL3, UCHL5, UFSP2, ULK4, UNK, UPRT, UQCR10, UQCRC2, UQCRH, UROS, USP35, USP48, USP5, UVRAG, VCPIP1, VIPAS39,
VPS45, VPS50, VTRNA1-2, WASF1, WASF2, WBP2, WDPCP, WDR3, WDR77, WNK1, WRAP53, WWTR1-AS1, ZBED5, ZBTB8A, ZCCHC8, ZDHHC5, ZFAND3, ZFP91, ZFP91-CNTF, ZFYVE1, ZFYVE19, ZMAT5, ZMYM6, ZNF184, ZNF219,
ZNF277, ZNF292, ZNF335, ZNF408, ZNF444, ZNF503, ZNF503-AS2, ZNF622, ZNF687, ZNF740, ZNF750, ZNRD2, ZSCAN22
